CHML (Homo sapiens): relations recorded in MSigDB transcription factor motif sets

CHML has its expression controlled by CEBPA; HSF1; PAX2; POU2F1; TCF3.